Disease: ovarian dysgenesis 2
Species: Rattus norvegicus
Database: Rat Genome Database disease ontology annotations
Description: A 46 XX gonadal dysgenesis that has material basis in mutation in the BMP15 gene on chromosome Xp11.
Identifier: DOID:0080494
Synonyms: BMP15-RELATED DISORDER; hypergonadotropic ovarian dysgenesis, X-linked; hypergonadotropic ovarian failure due to ovarian dysgenesis; ODG2
Parent terms: is a X-linked monogenic disease; is a 46 XX gonadal dysgenesis
Evidence codes: ISO sequence orthology

Genes annotated directly (1):
- Bmp15 (bone morphogenetic protein 15): ISO from CTD; ISO from OMIM; ISO from ClinVar PMID:16508750
